Negative Regulation of Striated Muscle Cell Differentiation (GO:0051154)
Homo sapiens, Enrichr library GO Biological Process 2026

Set type: genes annotated to a Gene Ontology biological process
Resource: http://www.geneontology.org/

Genes (18):
HDAC3 BMP2 NKX2-5 CCN3 XBP1 FRS2 BHLHE41 SOX6 CEACAM5 DKK1 HDAC1 HDAC4 TMEM119 BHLHA15 HDAC5 FZD7 BDNF GSK3A
